# helicase activity (GO:0004386)

Organism: Mus musculus
Source: miEAA, GO Annotations indirect mature

microRNAs (58):
mmu-miR-3102-5p, mmu-miR-467g, mmu-miR-669f-3p, mmu-miR-511-5p, mmu-miR-466d-3p, mmu-miR-1199-5p, mmu-miR-1195, mmu-miR-466e-3p, mmu-miR-466n-3p, mmu-miR-323-5p, mmu-miR-125a-3p, mmu-miR-351-5p, mmu-miR-339-5p, mmu-miR-125b-5p, mmu-miR-10a-5p, mmu-miR-3082-5p, mmu-miR-190a-5p, mmu-miR-3089-5p, mmu-miR-1896, mmu-miR-3074-1-3p, mmu-miR-546, mmu-miR-302d-3p, mmu-miR-532-5p, mmu-miR-412-3p, mmu-miR-362-3p,
mmu-miR-291a-3p, mmu-miR-467f, mmu-miR-665-3p, mmu-miR-301b-3p, mmu-miR-759, mmu-miR-706, mmu-miR-466a-3p, mmu-miR-212-5p, mmu-miR-3105-3p, mmu-miR-684, mmu-miR-125a-5p, mmu-miR-297b-3p, mmu-miR-3473c, mmu-miR-5135, mmu-miR-490-3p, mmu-miR-15a-5p, mmu-miR-669m-3p, mmu-miR-139-5p, mmu-miR-302a-3p, mmu-miR-804, mmu-miR-10b-5p, mmu-miR-329-3p, mmu-miR-1983, mmu-miR-466i-3p, mmu-miR-466q,
mmu-miR-1952, mmu-miR-709, mmu-miR-294-3p, mmu-miR-5101, mmu-miR-302b-3p, mmu-miR-295-3p, mmu-miR-298-5p, mmu-miR-105
